SLC16A2
Homo sapiens, miEAA, miRTarBase mature

microRNAs (2):
- hsa-miR-17-5p
- hsa-miR-191-5p
